Therapeutic Target Database, discontinued target

Drugs by highest clinical status
Discontinued in Phase 2: GSK184072 (inhibitor)
Investigative: 4-substituted 2,4-dioxobutanoic acids (inhibitor)


Target: CAP-dependent endonuclease (CDE)
